# ZBTB43 (zinc finger and BTB domain containing 43)

Organism: Homo sapiens
Source: ChEA3, ARCHS4 co-expression library
Content: the 300 genes whose expression follows the factor's most closely across public RNA-seq samples

Co-expressed genes (300):
U2AF2, GANAB, TCF23, NACC1, FAM221A, NELFB, HDGF, TRIM28, TRAF7, PRKCSH, MOGS, USP5, ATXN7L3, OR7D2, GNB1, RGPD5, BAG6, ARF3, PRRC2A, ASPA, MAZ, LHFPL5, PRPF19, CAPNS1, AP4S1,
PKD1L2, RAB1B, UPF1, HNRNPL, APH1A, UBTF, MGAT4B, PTPA, ZNF713, AKT1, CENPB, DNTTIP2, HNRNPUL1, CA5A, ZNF442, KIR3DX1, ADGRD2, PBX2, MOGAT3, ZBTB8B, LMNB2, FCAR, FBXL19, GNB2, ISY1-RAB43,
EEF2, INTS1, TAOK2, MTA1, MPV17L, SMG5, WHAMM, BLTP2, ZC3H7B, AP1S1, HNRNPAB, VARS1, CFL1, BTBD2, SSRP1, EIF4G1, SNRNP70, HTN1, HCAR1, TRIM73, NPFFR1, HLA-L, LASP1, ZNF774, HNRNPUL2-BSCL2,
CCDC122, HIRA, SPATA6L, MLEC, PSMD3, CFAP69, INPPL1, DENND2C, PCDHGA8, PES1, SCRIB, AP2M1, INO80E, CARM1, ZNF512B, TLCD2, TMEM213, HNRNPUL2, ACOT11, POU5F2, SCAF1, RASGEF1B, SDF4, SGK3, ZNF665,
ERF, MTA2, MINK1, NXNL2, ACTN4, OLA1P3, NOP9, DAZAP1, INO80C, SH3BP5L, CORO1B, ATAD3A, PPP5D1P, CATSPERG, SEPTIN9, TPH2, SMARCD2, NEURL4, C5AR2, ANP32A, NUCB1, MLLT1, PPP1R9B, EIF1, SLC39A7,
MORN3, CDC42BPB, ZNF793, EIF5A, GIPC1, ZNF99, TKT, TMC2, LZTS2, SREBF2, ZNF674, YBX1, FOXL2NB, CATSPERB, GALR1, ANKRD52, PLA2G4C, LMNB1, PRR12, PCBD2, GTF2IRD2, PCDHB1, ZNF664, ATN1, GTF3C1,
DGCR2, ZNF716, POLN, NMNAT1, ZNF891, P4HB, NFE2L1, F2RL3, P2RX4, STMND1, PPP6R1, UBA1, PCDHA4, GTF2IP7, CERS2, P2RX5-TAX1BP3, PLCG1, CHTF8, CSNK1G2, CPSF1, SNX29P2, STPG1, LRRC59, SND1, AHCY,
EPPIN, SENP3, PRMT1, CALM3, PLCB3, KPNB1, GCN1, RPL7A, LRRC57, EFCAB6, SLC4A2, AMD1P4, MAS1, BCL10, TMEM259, CFAP92, ZBTB8A, YKT6, FNIP1, CALR, INSL6, TSLIG3C, NOTO, BCAS4, TAF15,
PHB2, NUGGC, PKN1, GAN, CAPN1, ZNF431, IZUMO2, UBE2M, EPC1, TRPV3, SZRD1, DNAJC5, LRRC74B, GABPB2, CLUH, OTUD6A, STRN4, ARHGDIA, ATP1A4, LSM14B, TMEM105, TIGD1, TRIM72, REPIN1, GLIPR1L2,
REL, CYB5R4, MCF2L2, TMEM266, TOR1AIP2, CSNK1A1, PCNX3, RPS17, SART1, AGPAT1, HYKK, NOS1, EFCAB5, CCDC38, CANT1, TMEM212, CFAP221, TPTE2P2, GSK3A, PGBD4, ARFGAP1, SLFN12L, GSDMA, GLYR1, PKM,
SELENOK, FAM227A, CXCL8, MYO1C, KIFC1, CABP4, RAB5C, HTRA4, HDAC1, ZNF382, SEC61A1, BSG, WDR5, DUSP10, INCENP, SLC36A2, SBF1, FKBP4, UBQLN4, GNAI2, RAVER1, HDLBP, ANAPC2, AP2B1, ZNF829,
EIF3C, ZNF969P, FBXW10, RDH13, NOMO2, PKD2L2, DMAC2L, PFN1, IAH1, APP, KDM5C, ZNF556, AKR7L, RPL23AP42, ZNF598, KCNV1, KLC3, PDIA4, CCT7, AGO3, MEIOC, FKBP10, TLE5, ACTN1, RAB21
